# mitochondrial respiratory chain complex I assembly

Organism: Candidozyma auris
Source: Gene Ontology annotations
Aspect: biological process
Evidence codes: IEA electronic annotation

The aggregation, arrangement and bonding together of a set of components to form mitochondrial respiratory chain complex I.

Genes annotated directly (2):
- B9J08_002639: acts upstream of or within, IEA
- B9J08_001088: acts upstream of or within, IEA

Identifier: GO:0032981
Synonyms: mitochondrial complex I assembly; mitochondrial NADH dehydrogenase complex (ubiquinone) assembly
Parent terms: is a NADH dehydrogenase complex assembly; is a mitochondrial respiratory chain complex assembly
